# Glucuronidation

Organism: Rattus norvegicus
Source: Reactome, Enrichment Map gene sets
Note: members projected from human orthologs

Genes (21):
Ugt3a1, Ugt2b15, Ugt1a6, Ugt1a5, Ugt1a8, Ugt2a1, Slc35d1, Ugt2b1, Ugt2b, Uxs1, Ugt1a2, Ugt1a3, Ugdh, Ugt2b37, Abhd10, Ugt2b7, Ugt1a1, Ugp2, Ugt2b34l1, Ugt2b17, Ugt1a7

Identifier: 10183789
